Organism: Mus musculus
Source: miEAA, miRTarBase mature

microRNAs (5):
mmu-miR-136-5p mmu-miR-17-5p mmu-miR-340-5p mmu-miR-425-5p mmu-miR-451a

microRNA set: Limch1
